mucopolysaccharidosis type IIID
Rattus norvegicus, Alliance of Genome Resources disease annotations

A mucopolysaccharidosis III that has material basis in homozygous or compound heterozygous mutation in GNS on chromosome 12q14.3.

Identifier: DOID:0111402
Synonyms: GNS deficiency; MPS 3 D; MPS3D; MPS III D; MPS IIID; MPS IIID - Sanfilippo syndrome D
Parent terms: is a autosomal recessive disease; is a mucopolysaccharidosis III
Evidence codes: IEA electronic annotation

Associated genes (1):
- Gns (glucosamine (N-acetyl)-6-sulfatase): implicated via orthology, IEA based on GNS (Hsa)
